GO term: nucleus (part 5 of 9)
Species: Arabidopsis thaliana
Database: Gene Ontology annotations
Description: A membrane-bounded organelle of eukaryotic cells in which chromosomes are housed and replicated. In most cells, the nucleus contains all of the cell's chromosomes except the organellar chromosomes, and is the site of RNA synthesis and processing. In some species, or in specialized cell types, RNA metabolism or DNA replication may be absent.
Identifier: GO:0005634
Synonyms: cell nucleus
Parent terms: is a intracellular membrane-bounded organelle
Child terms with annotated genes: nuclear envelope (172); nuclear microtubule (12); nuclear lumen (1101); germ cell nucleus (6); megasporocyte nucleus (9); primary endosperm nucleus (1); generative cell nucleus (3); microsporocyte nucleus (1); nuclear protein-containing complex (917)
Aspect: cellular component
Evidence codes: EXP inferred from experiment; HDA high-throughput direct assay; IBA biological aspect of ancestor; IC inferred by curator; IDA direct assay; IEA electronic annotation; IMP mutant phenotype; IPI physical interaction; ISM sequence model; ISS sequence or structural similarity; NAS non-traceable author statement; TAS traceable author statement

Genes annotated directly, continued:
- AT1G57660: located in, HDA PMID:28887381
- AT5G28040: is active in, IBA | located in, IDA PMID:29264953; ISM
- AT4G29770: located in, IDA PMID:24728648; IEA
- RPN12a: is active in, IBA | located in, TAS PMID:11742986; HDA PMID:28887381; ISM
- AT5G21090: located in, IDA PMID:41968069
- AT5G10400: is active in, IBA | located in, EXP PMID:25086063; IDA PMID:27207857; IEA; ISM
- EDS1: located in, IDA PMID:16040633; IDA PMID:22072959; NAS PMID:22072959; EXP PMID:22158819; 3 more
- ATL5: located in, IDA PMID:12711688; IDA PMID:18305007; IDA PMID:37337822; IEA; 1 more
- AIL7: is active in, IBA | located in, IC PMID:10948255; IEA; ISM
- IDD1: is active in, IBA | located in, IDA PMID:21571950; IEA; ISM
- ZF1: is active in, IBA | located in, IDA PMID:15333755; IEA; ISM; ISS PMID:10806347
- AT2G45120: is active in, IBA | located in, IDA PMID:35956451; IEA; ISM
- DML1: is active in, IBA | located in, IDA PMID:12526807; EXP PMID:25569774; IEA; ISM
- CHR11: is active in, IBA | located in, IDA PMID:22694359; IMP PMID:22694359; IEA; ISM
- TOM2A: located in, HDA PMID:28887381
- ATU2AF35A: located in, IDA PMID:16407443; ISM
- STO: is active in, IBA | located in, EXP PMID:12909688; IDA PMID:17605755; EXP PMID:21685177; IEA; 1 more
- AT5G15400: is active in, IBA | located in, IDA PMID:24449689; ISS; IEA
- AT1G12490 (F-box associated ubiquitination effector family protein): located in, IDA PMID:28184867
- AT3G18210: located in, IDA PMID:29915151; ISM
- AT1G26370: located in, IDA PMID:23771891; IEA; ISM
- AT1G45231: is active in, IBA | located in, IDA PMID:28495891
- AT4G14300: is active in, IBA | located in, IDA PMID:26923071; IEA
- CLPR1: located in, HDA PMID:28887381
- CAM7: located in, IDA PMID:26315018; IEA; ISM
- PTL: located in, IDA PMID:15269176; IDA PMID:22507233; IDA PMID:24889508; IEA
- AAE13: located in, IDA PMID:21642549; IEA
- GRF7: located in, IEA; ISM; ISS PMID:12974814 | is active in, IBA
- NIG1: is active in, IBA | located in, IDA PMID:16962584; IEA; ISM
- AT4G00870: is active in, IBA | located in, IDA PMID:23935516; IEA; ISM
- MYB7: is active in, IBA | located in, EXP PMID:25053018; IDA PMID:26332741; IEA; ISM
- AT5G53360: located in, EXP PMID:12226665; IEA; ISM
- AT1G32220: located in, HDA PMID:28887381
- GRP23: located in, IDA PMID:16489121; IEA; ISM
- PAG1: is active in, IBA | located in, HDA PMID:14617066; IEA
- HB23: is active in, IBA | located in, IDA PMID:29686058; ISS; IEA; ISM
- UBP12: is active in, IBA | located in, IPI with UBP13 PMID:28536144; IEA; ISM
- AT1G52660: located in, HDA PMID:28887381
- ATG2: located in, IDA PMID:15689342; IDA PMID:30576513; ISM; IEA
- CLH1: located in, HDA PMID:28887381
- FD: is active in, IBA | located in, IDA PMID:16099979; EXP PMID:25661797; IEA; ISM
- AT1G60200: is active in, IBA | located in, IDA PMID:26404089; IEA; ISM
- SMT2: located in, HDA PMID:28887381
- AT3G52100: is active in, IBA | located in, IPI PMID:36471048; IEA; ISM
- BTS (zinc finger protein-like protein): is active in, IBA | located in, IDA PMID:24253678; IDA PMID:25452667; IEA; ISM
- AT3G53310: is active in, IBA | located in, IDA PMID:32391591; IEA; ISM
- AT4G02370: is active in, IBA | located in, IDA PMID:37631202
- BPM3: is active in, IBA | located in, IDA PMID:19843165; IDA PMID:22172674; IEA; ISM
- ARABIDILLO-1: is active in, IBA | located in, IDA PMID:16434475; IEA; ISM
- AT2G41945: located in, IDA PMID:27477025; ISM
- AT4G16150: is active in, IBA | located in, IDA PMID:14581622; IDA PMID:28351986; IEA; ISM
- PRF1: located in, HDA PMID:15469496
- STIPL1: located in, EXP PMID:25568310; IEA; ISM
- AT4G00940: is active in, IBA | located in, IDA PMID:16581911; IEA; ISM
- HVT1: located in, IEA; ISM; ISS PMID:9225469
- SRF6: located in, HDA PMID:28887381
- AT4G28840: is active in, IBA | located in, IDA PMID:23444332; IEA; ISM
- RR2: is active in, IBA | located in, IDA PMID:11135105; IDA PMID:11370868; IEA; ISM
- AT1G57860 (Translation protein SH3-like family protein): located in, HDA PMID:28887381
- AT1G32580: located in, HDA PMID:28887381
- AT3G51660: located in, IDA PMID:33798552
- IAA9: is active in, IBA | located in, IEA; ISM; ISS PMID:7658471
- BS1 (activation-tagged BRI1(brassinosteroid-insensitive 1)-suppressor 1): is active in, IBA | located in, IDA PMID:20023194; IDA PMID:20220754; IEA; ISM
- RTL2: is active in, IBA | located in, IDA PMID:18158302; IEA
- XBAT35: located in, IDA PMID:22628544; IDA PMID:41774436
- GRF1: is active in, IBA | located in, HDA PMID:14617066; IEA; ISS PMID:12974814
- EICBP.B: is active in, IBA | located in, IDA PMID:11925432; IEA; ISM
- BPC6: is active in, IBA | located in, IDA PMID:14731261; IDA PMID:21347358; IEA; ISM
- J11: located in, IDA PMID:20205940
- PSAG: located in, HDA PMID:28887381
- RDM1: located in, IDA PMID:20410883; IEA; ISM
- GBF6: is active in, IBA | located in, IDA PMID:15047879; IEA; ISM
- bHLH104: is active in, IBA | located in, IDA PMID:25452667; IEA; ISM
- IAA32 (indole-3-acetic acid inducible 32): is active in, IDA PMID:41456088; IBA | located in, IEA; ISM
- TAF14: is active in, IBA | located in, IDA; IEA; ISM
- AT5G20820: located in, EXP PMID:24312429; IEA; ISM
- AT5G55950 (Nucleotide/sugar transporter family protein): located in, IDA PMID:39658301
- AT1G22290: located in, HDA PMID:28887381
- AT1G02813: is active in, IBA | located in, IDA PMID:37631202
- AIF1: is active in, IBA | located in, IDA PMID:20023194; IEA; ISM
- BPC7: is active in, IBA | located in, IDA PMID:14731261; IEA; ISM
- HB33: is active in, IBA | located in, IDA PMID:21059647; IEA; ISM
- AT5G39890: located in, IDA PMID:24599061; IEA; ISM
- AT5G06570: located in, IDA PMID:34764442; IEA
- AT3G01210: located in, IDA PMID:30703564
- AT3G27150: is active in, IBA | located in, IDA PMID:21119043; IEA
- ARR4 (response regulator 4): is active in, IBA | located in, IDA PMID:11691995; IDA PMID:18642946; EXP PMID:27274065; IEA; 1 more
- PYK10: located in, HDA PMID:14617066
- UBP9: located in, IDA PMID:36371501; ISM
- DCL1 (dicer-like 1): is active in, IBA | located in, IDA PMID:15821876; IDA PMID:17369351; IEA
- AT1G44180: located in, HDA PMID:28887381
- E12A11: located in, IDA PMID:20551347
- SC3 (secretory carrier 3): located in, HDA PMID:28887381
- AT1G18740: located in, IDA PMID:31297122; IEA; ISM
- IAR4: located in, HDA PMID:28887381
- HSFB2A: is active in, IBA | located in, IDA PMID:38870009; IEA; ISM
- AT1G65560: located in, HDA PMID:28887381
- ALATS: located in, HDA PMID:28887381
- LSM8: located in, IDA PMID:23221597; EXP PMID:23620288; IEA; ISM
- UGT87A2: located in, IDA PMID:22404750; ISM
- IDD2: is active in, IBA | located in, IDA PMID:25035403; IEA; ISM
- AT5G17070: located in, IDA PMID:28678890; ISM
- WRI4: is active in, IBA | located in, IC PMID:10948255; IDA PMID:27337244; IEA; ISM
- RGLG3: is active in, IBA | located in, IDA PMID:25788731; IEA
- TIM50: located in, HDA PMID:28887381
- AT2G29970 (Double Clp-N motif-containing P-loop nucleoside triphosphate hydrolases superfamily protein): is active in, IBA | located in, EXP PMID:26546446; IEA
- EER5: located in, IDA PMID:19843313; IEA
- CML37 (calmodulin like 37): located in, IDA PMID:21443605
- DEL3: located in, IDA PMID:11867638; IEA; ISM
- PFD6: located in, IDA PMID:23583555; IEA
- AT4G19006: is active in, IBA | located in, TAS PMID:11742986
- BZO2H3: is active in, IBA | located in, IDA PMID:16957775; IEA; ISM
- DDB1A: is active in, IBA | located in, IPI with DET1 PMID:12225661; EXP PMID:18551167; IDA PMID:18552200; IDA PMID:26147561; 3 more
- MEE8: is active in, IBA | located in, IDA PMID:21909944; IEA; ISM
- OCP3: is active in, IBA | located in, IDA PMID:15923348; IEA
- UAP56a: located in, IDA PMID:22499202; IDA PMID:23555998; IEA; ISM
- HDA05: located in, HDA PMID:15610358; IDA PMID:22363501; IEA; ISM
- BRCC36A: located in, IDA PMID:20817926; ISM
- SNL1: located in, IDA PMID:19962994; IEA; ISM
- PRR3: is active in, IBA | located in, IDA PMID:18562312; IEA; ISM
- ZPR3: is active in, IBA | located in, IDA PMID:18408069; IEA
- ADF4: located in, IDA PMID:40894644
- AT1G65020: located in, HDA PMID:28887381
- bHLH115: is active in, IBA | located in, IDA PMID:25452667; IEA; ISM
- AP3: is active in, IBA | located in, IDA PMID:8698240; IEA; ISM
- MKP2: located in, IDA PMID:17586809; IEA
- PP2CA: is active in, IBA | located in, IDA PMID:22198272; IEA; ISM
- AT1G56500: located in, HDA PMID:28887381
- AT1G52190: located in, HDA PMID:28887381; ISM
- MYB43: located in, IDA PMID:18952777; IEA; ISM
- WRKY33: is active in, IBA | located in, IDA PMID:17059405; IDA PMID:18839316; IDA PMID:21990940; IEA; 1 more
- AT2G32710: is active in, IBA | located in, IDA PMID:20018602; IEA; ISM
- eIFiso4G1: located in, HDA PMID:15610358; ISM
- AT5G27920: located in, IDA PMID:33528836
- SAE1B: located in, IDA PMID:23482370; IEA; ISM
- PDIL5-2: located in, HDA PMID:28887381
- HAI1: is active in, IBA | located in, IDA PMID:22198272; IDA PMID:22829320; IEA
- SUVH2: located in, IDA PMID:11691919; IEA; ISM
- AT5G28050: located in, IDA PMID:25315605; IEA
- AT2G28400: located in, IDA PMID:33613604
- AS2: is active in, IBA | located in, IDA PMID:17293570; EXP PMID:23271976; IEA; ISM
- CENP-C: located in, IDA PMID:15329494; IDA PMID:26124146; IEA; ISM
- HEC2: is active in, IBA | located in, IDA PMID:34586419; IEA; ISM
- FBP7: located in, IDA PMID:17240087; IDA PMID:23166809; IEA
- PSS1 (phosphatidyl serine synthase family protein): located in, IDA PMID:21554450
- NRPA1: located in, HDA PMID:14617066; ISS; IEA; ISM
- AHL1: is active in, IBA | located in, HDA PMID:15610358; ISM
- AHP3: is active in, IBA | located in, HDA PMID:15610358; IDA PMID:17122069; IDA PMID:18642946; IEA
- COP9: located in, IDA PMID:8689678; IEA
- NRP2: is active in, IBA | located in, HDA PMID:15469496; IDA PMID:17122067; IEA; ISM
- SIK1: located in, HDA PMID:15469496; IDA PMID:26685188; IEA; ISM
- REM1: is active in, IBA | located in, IDA PMID:11842146; IEA; ISM
- TCP4: is active in, IBA | located in, EXP PMID:28628608; IEA; ISM
- HSBP: is active in, IBA | located in, IDA PMID:20388662; IDA PMID:20657173; IEA; ISM
- AT5G28300: located in, IDA PMID:22325890; IEA; ISM
- AT4G40030: is active in, IBA | located in, IDA PMID:25086063; IEA; ISM
- SRT1: is active in, IBA | located in, IDA PMID:29107034; ISS; IEA
- AT2G19730: located in, IDA PMID:18305007; IEA
- AT2G30120: is active in, IBA | located in, EXP PMID:18156133; EXP PMID:21282526; IEA
- CBSX6: located in, HDA PMID:28887381
- UBA1A: is active in, IBA | located in, IDA PMID:12024044; IEA; ISM
- GATA3: is active in, IBA | located in, HDA PMID:15610358; IEA; ISM
- AT5G02460: is active in, IBA | located in, IDA PMID:20807212; IEA; ISM
- XW6: located in, HDA PMID:28887381
- RID2: located in, IDA PMID:21401745; IEA; ISM
- SOT17: located in, HDA PMID:28887381
- AT1G33170: located in, HDA PMID:28887381
- WRKY75: is active in, IBA | located in, IDA PMID:17322336; IDA PMID:21443605; IDA PMID:24676857; IEA; 1 more
- DCAF1: is active in, IBA | located in, IDA PMID:18552200; IEA
- AT1G53903: located in, IDA PMID:29945970; IEA
- TOP1ALPHA: located in, IDA PMID:19245862; IEA; ISM
- CAMBP25: is active in, IBA | located in, IDA PMID:15086802; IEA; ISM
- NAC052: is active in, IBA | located in, IDA PMID:26617990; IEA; ISM
- MYB26: is active in, IBA | located in, IDA PMID:17329564; IEA; ISM
- SUVH5: located in, IDA PMID:41136675; IEA; ISM
- UBC8: located in, IDA PMID:17355433; ISM
- SEH1H: located in, EXP PMID:22288649; EXP PMID:22902705; IEA
- MCT1 (MEI2 C-terminal RRM only like 1): located in, IDA PMID:27771580
- AT5G15120: located in, IDA PMID:24599061; IEA; ISM
- NRPD1B: located in, IDA PMID:16140984; ISM
- AT4G00238: is active in, IBA | located in, EXP PMID:27031427; IEA
- AT1G65270: located in, HDA PMID:28887381
- GAF1: located in, IDA PMID:22509260; IEA; ISM
- RR12 (response regulator 12): is active in, IBA | located in, IDA PMID:15173562; IEA
- MYB109: is active in, IBA | located in, HDA PMID:15610358; IEA; ISM
- AT1G14580: is active in, IBA | located in, IDA PMID:26494755; ISM
- ELF5: located in, IDA PMID:15125772; IEA; ISM
- ERF2: is active in, IBA | located in, TAS PMID:10715325; TAS PMID:9687012; IEA; ISM
- NPR4: is active in, IBA | located in, IDA PMID:15634206; IEA
- AT1G55170: is active in, IBA | located in, IDA PMID:31043738; ISM
- ECT1: located in, IDA PMID:16113215; IEA; ISM
- TNO1: located in, HDA PMID:28887381
- AT2G43120: located in, IDA PMID:24947605; IEA; ISM
- GAPC2: located in, HDA PMID:14617066; EXP PMID:18298409; IDA PMID:32651385; IEA
- PRMT3: is active in, IDA PMID:39375381; IBA
- SGF29a (SGF29 tudor-like domain-containing protein): located in, IDA PMID:14505352; IEA; ISM
- NLP7 (NIN like protein 7): is active in, IBA | located in, IDA PMID:18826430; EXP PMID:26744214; IEA; ISM
- AT1G20816: located in, HDA PMID:28887381
- AT2G20400: located in, IDA PMID:30327661; IEA; ISM
- LRL1: is active in, IBA | located in, IDA PMID:26486447; IEA; ISM
- AN3: colocalizes with, IDA PMID:29352064 | located in, IPI PMID:36471048; ISM
- EGL3: is active in, IBA | located in, IDA PMID:21914815; IEA; ISM
- CAM9: located in, IDA PMID:20627089; ISM
- AtMT4b: located in, IDA PMID:22014117; IEA
- MYB60: located in, IDA PMID:21637967; IEA; ISM
- NGA1: is active in, IBA | located in, IDA PMID:34586419; IEA; ISM
- AT5G08660: is active in, IBA | located in, IDA PMID:25062973; IEA
- FZF: located in, IDA PMID:31914389; ISM
- PAD4 (alpha/beta-Hydrolases superfamily protein): located in, IDA PMID:16040633; IDA PMID:22072959; NAS PMID:22072959; IEA; 1 more
- RPT5A: located in, TAS PMID:11742986; HDA PMID:15610358; IEA; ISM
- AT4G15890: located in, EXP PMID:23929493; EXP PMID:27385818; IEA; ISM
- AT2G37190: located in, HDA PMID:14617066
- XCT: is active in, IBA | located in, IDA PMID:18515502; IEA; ISM
- AT1G27700: located in, HDA PMID:14617066; ISM
- NQR: located in, HDA PMID:28887381
- dNK: located in, HDA PMID:14617066; ISM
- AT5G07170: located in, IDA PMID:32235723; ISM
- MS1: is active in, IBA | located in, IDA PMID:12461128; IEA; ISM
- PHP: located in, IDA PMID:20363855; IDA PMID:20463090; IEA; ISM
- AT1G01335: located in, IDA PMID:24479837; IEA
- AT5G26760: is active in, IBA | located in, IDA PMID:28223441; IEA; ISM
- AT1G22160: is active in, IBA | located in, IDA PMID:24600465; IEA
- AT3G24120: is active in, IBA | located in, IDA PMID:26586833; IEA
- AtMYB103: is active in, IBA | located in, IDA PMID:18952777; IEA; ISM
- AT3G20280: located in, IPI PMID:36471048; ISM
- SUVH6: located in, IDA PMID:41136675; IEA; ISM
- AT2G20330: is active in, IBA | located in, IDA PMID:32314481; ISM
- BBM: is active in, IBA | located in, IC PMID:10948255; IEA; ISM
- AT1G29700: located in, HDA PMID:28887381
- AT4G30180: is active in, IBA | located in, IDA PMID:35406652; IEA; ISM
- AT1G66130: located in, HDA PMID:28887381
- AT1G54840: is active in, IBA | located in, IDA PMID:25002145; IEA; ISM
- GF14 PHI: located in, HDA PMID:28887381; IEA
- AT5G38050: located in, IDA PMID:41675612; IEA; ISM
- LFR: located in, IDA PMID:18846319; IDA PMID:29775508; IPI PMID:36471048; IEA; 1 more
- CRF6: is active in, IBA | located in, IDA PMID:21443605; IEA; ISM
- RH36: is active in, IBA | located in, IDA PMID:20378763; IEA; ISM
- CKB2: located in, IDA PMID:16926165; IEA; ISM
- ZKT: located in, HDA PMID:28887381
- COP1: located in, EXP PMID:10072396; IMP PMID:10480941; IDA PMID:11080276; IDA PMID:16829591; 4 more
- AT2G41130: is active in, IBA | located in, IDA PMID:25978450; IEA; ISM
- EMB2763 (ribonuclease II family protein): located in, EXP PMID:20798041; IEA
- AT3G12130: located in, IDA PMID:29076025; ISM
- MYB101: is active in, IBA | located in, TAS PMID:11743113; IDA PMID:23791732; IDA PMID:24278028; IDA PMID:25268707; 2 more
- TPR3: located in, ISM; IEA
- GSTU13: located in, HDA PMID:28887381
- DAG1: is active in, IBA | located in, IDA PMID:16581911; IEA; ISM
- CPK29: is active in, IBA | located in, HDA PMID:15610358
- RHC1A: located in, IDA PMID:29042542
- HYL1 (dsRNA-binding domain-like superfamily protein): is active in, IBA | located in, IDA PMID:11148283; IDA PMID:17369351; IEA; ISM
- AT1G60900: located in, IDA PMID:24580679; IPI with AT5G51300 PMID:24580679; IDA PMID:30790290; IEA; 1 more
- ITN1: located in, IPI with RTV1 PMID:22664102
- STK: is active in, IBA | located in, IDA PMID:27624758; IEA; ISM
- NAC048: located in, IDA PMID:42177619; IEA; ISM
- UBP25: is active in, IBA | located in, IDA PMID:36371501; ISM
- AT4G38480: located in, IPI with ABI5 PMID:24563203; ISM
- AT2G36340: is active in, IBA | located in, EXP PMID:18162594; IEA
- RPL3B: located in, HDA PMID:28887381
- AS1 (myb-like HTH transcriptional regulator family protein): is active in, IBA | located in, IDA PMID:17293570; EXP PMID:23271976; IEA; ISM
- UBC36 (ubiquitin-conjugating enzyme 36): is active in, IBA | located in, HDA PMID:28887381; ISM
- PSAH2: located in, HDA PMID:28887381
- MGH3: is active in, IBA | located in, IDA PMID:17555967; IEA; ISM
- AT5G61330: is active in, IDA PMID:40890456 | located in, IEA; ISM
- MNP: is active in, IBA | located in, IDA PMID:20643354; IEA; ISM
- RAP74: located in, IDA PMID:16905668; IEA; ISM
- AT3G02790: located in, IDA PMID:24151292; IDA PMID:27813110; IEA
- PAS1 (FKBP-type peptidyl-prolyl cis-trans isomerase family protein): located in, IEA; ISM; ISS PMID:9566922
- MYB2: is active in, IBA | located in, HDA PMID:14617066; IEA; ISM
- MYB10: located in, IDA PMID:24278034; IEA; ISM
- TGA10: is active in, IBA | located in, IDA PMID:20805327; IEA; ISM
- AT1G51110: located in, HDA PMID:28887381
- RPN1A (26S proteasome regulatory subunit S2 1A): is active in, IBA | located in, TAS PMID:11742986; IDA PMID:22577987; IEA; ISM
- TMK1: located in, HDA PMID:28887381
- CDF1: located in, IDA PMID:16002617; IPI with TPL PMID:28752516; IEA; ISM
- MYB52: is active in, IBA | located in, IDA PMID:18952777; IEA; ISM
- ZFP3: is active in, IBA | located in, IDA PMID:24808098; ISS; IEA; ISM
- ACA1: located in, HDA PMID:28887381
- FYPP3: located in, HDA PMID:15610358
- LOG8 (Putative lysine decarboxylase family protein): is active in, IBA | located in, IDA PMID:19837870; IEA
- CYP96A3 (cytochrome P450, family 96, subfamily A, polypeptide 3): located in, HDA PMID:28887381
- OBE1: is active in, IBA | located in, IDA PMID:18403411; IEA
- HMGB1: colocalizes with, IDA PMID:17114349 | located in, IDA PMID:17114349; IEA; ISM
- RPL21C: located in, HDA PMID:14617066; HDA PMID:28887381
- GDCH: located in, HDA PMID:14617066
- AT1G55260: located in, HDA PMID:14617066; HDA PMID:28887381
- AT5G56140: is active in, IBA | located in, IDA PMID:35008936; IEA; ISM
- DRM3 (S-adenosyl-L-methionine-dependent methyltransferases superfamily protein): is active in, IBA | located in, IDA PMID:25316414; IEA; ISM
- GRF9: located in, HDA PMID:15610358; ISS; IEA; ISM; 1 more | is active in, IBA
- AT5G18130: located in, IDA PMID:41977687; ISM
- EER4: located in, IDA PMID:17526916; IEA; ISM
- FIS2 (VEFS-Box of polycomb protein): located in, IDA PMID:10962025; IEA; ISM
- AIP3: located in, IDA PMID:28412546; ISS; IEA; ISM
- AT3G45880: located in, IDA PMID:25267112; IEA
- AT1G17600: located in, IDA PMID:27699788
- FTSH1: located in, HDA PMID:28887381
- AT1G16080: located in, HDA PMID:28887381
- AT3G62260: located in, IDA PMID:32877013; IEA
- CPL2: located in, IDA PMID:15388846; IEA; ISM
- AT1G67950: located in, IDA PMID:30703564
- AT1G06830: is active in, IBA | located in, IDA PMID:28319056
- BIM1: is active in, IBA | located in, IDA PMID:23763263; IEA; ISM
- ACR1: located in, IEA; ISS PMID:12481063
- PIL6: is active in, IBA | located in, IDA PMID:26724867; IEA; ISM
- SIP4 (SOS3-interacting protein 4): is active in, IPI with ABI5 PMID:25858916 | located in, ISM
- MYB50: is active in, IBA | located in, IDA PMID:38134185; IEA; ISM
- AT1G57770: located in, HDA PMID:28887381
- SmD3: located in, HDA PMID:15496452; ISS; IEA; ISM
- TRB2: is active in, IBA | located in, IDA PMID:19947985; IDA PMID:22859734; IEA; ISM
- MYB66: is active in, IBA | located in, IDA PMID:16207757; IDA PMID:16581911; IDA PMID:21914815; IEA; 1 more
- AT5G57170: located in, IDA PMID:33798552
- MEE45: is active in, IDA PMID:33730150; IBA | located in, IEA
- AT5G63550: is active in, IBA | located in, IDA PMID:41239559; ISS; IEA; ISM
- PLA2-ALPHA: located in, EXP PMID:20696912; IEA
- SHW1: is active in, IBA | located in, IDA PMID:18375596; IDA PMID:26474641
- AMS: is active in, IBA | located in, IDA PMID:26478267; IDA PMID:27460657; IEA; ISM
- MBD7: located in, IDA PMID:14605234; EXP PMID:15805479; EXP PMID:17208509; IDA PMID:17711414; 4 more
- SUV2: is active in, IBA | located in, IDA PMID:28556304; IEA; ISM
- PTB3: is active in, IBA | located in, IDA PMID:20735772; IEA; ISM
- BPM6: is active in, IBA | located in, IDA PMID:19843165; IEA; ISM
- AT3G52740 (uncharacterized protein): is active in, IDA PMID:37299199; IBA | located in, EXP PMID:27846570; IEA; ISM
- J8: located in, IDA PMID:20205940
- FIO1: is active in, IBA | located in, IDA PMID:18281507
- RPT1A: located in, TAS PMID:11742986; HDA PMID:28887381; IEA; ISM
- AT1G64625: is active in, IBA | located in, IDA PMID:26382719; ISS; IEA
- AT4G16750: is active in, IBA | located in, TAS PMID:7919989; IEA; ISM
- ASHH1: is active in, IBA | located in, IDA PMID:18070919; IDA PMID:19726574; IEA; ISM
- HB-8: is active in, IBA | located in, IDA PMID:16581911; IEA; ISM
- AT3G56390 (WRKY transcription factor-like protein): located in, IDA PMID:29335898
- AT1G64500: located in, HDA PMID:28887381; ISM
- AT5G01650: located in, IDA PMID:33798552
- MIF2: is active in, IBA | located in, IDA PMID:29298836; ISS; ISM
- CKB4: located in, HDA PMID:15610358; IDA PMID:16709199; IEA; ISM
- AT3G45770: located in, HDA PMID:14617066
- AT1G19550: located in, HDA PMID:28887381
- AT1G55820: is active in, IBA | located in, IDA PMID:24484953; IEA; ISM
- AT3G13672 (TRAF-like superfamily protein): located in, IDA PMID:24350984; IEA
- NAP1;2: is active in, IBA | located in, IDA PMID:19228338; IEA; ISM
- GAI (GRAS family transcription factor family protein): is active in, IBA | located in, TAS PMID:10421366; IDA PMID:12492836; IDA PMID:23583555; IDA PMID:25035403; 3 more
- GLP5: located in, HDA PMID:14617066
- AT4G26630: is active in, IBA | located in, IDA PMID:25387881; IEA; ISM
- WRKY34: is active in, IBA | located in, IDA PMID:20643804; ISS; IEA; ISM
- AT1G48210: located in, HDA PMID:28887381; ISM
- Y14: located in, HDA PMID:28887381; IEA; ISM
- RAP2.4: is active in, IBA | located in, IDA PMID:19843165; IDA PMID:20031913; IC PMID:9192694; IEA; 1 more
- FUS6: located in, IDA PMID:8953769; IEA; ISM
- AT1G20270: located in, HDA PMID:28887381
- MIF1: is active in, IBA | located in, IDA PMID:21059647; ISM
- TT5: located in, IDA PMID:15817473
- AT2G01060 (myb-like HTH transcriptional regulator family protein): located in, IDA PMID:41332135; IEA; ISM
- AT1G64460: is active in, IBA | located in, IDA PMID:32788299
- VRN2: located in, IDA PMID:11719192; IEA; ISM
- NAC005: is active in, IBA | located in, IDA PMID:26178734; IEA; ISM
- AT3G56120: located in, IDA PMID:31756231; IEA
- AT4G39860: located in, HDA PMID:15469496; ISM
- AT4G40040: is active in, IBA | located in, IDA PMID:25086063; IEA; ISM
- AT4G32285: located in, IDA PMID:29511054
- CUL4 (cullin4): is active in, IBA | located in, IDA PMID:16844902; IEA
- ATXR2: is active in, IPI with ARF19, NPH4 PMID:29184030; IBA | located in, IDA PMID:29184030; IEA; ISM
- GSTF8: located in, HDA PMID:14617066
- HB-12: is active in, IBA | located in, IDA PMID:15369784; IEA; ISM
- AT3G60650: located in, IDA PMID:22815541; IEA
- UNE16: is active in, IBA | located in, IDA PMID:26586833; IEA
- FWA: is active in, IBA | located in, IDA PMID:14631047; IEA; ISM
- G2484-1: is active in, IBA | located in, IDA PMID:37676567; IEA; ISM
- CPK32: is active in, IBA | located in, IDA PMID:16299177; IEA
- KNAT1 (homeobox knotted-like protein): is active in, IBA | located in, IEA; ISM; ISS PMID:7866029
- AT5G03480: located in, HDA PMID:14617066
- RGL3: is active in, IBA | located in, TAS PMID:11826301; IEA; ISM
- AL4: is active in, IBA | located in, IDA PMID:19154204; IEA; ISM
- SAP130a (Cleavage and polyadenylation specificity factor (CPSF) A subunit protein): is active in, IBA | located in, IEA; ISS; ISM
- FUS9: is active in, IBA | located in, IDA PMID:11877375; IEA; ISM
- AT5G27860 (uncharacterized protein): is active in, IDA PMID:37658678
- UVR8: located in, IDA PMID:16330762; EXP PMID:17720867; IEA
- eIF6B: is active in, IBA | located in, IDA PMID:21098678
- AT1G45000: located in, HDA PMID:28887381; IEA; ISM
- AT1G02330: located in, EXP PMID:26714275; IEA; ISM
- AT1G01320: located in, IDA PMID:26862170; IEA; ISM
- AT1G76380: is active in, IDA PMID:34327319 | located in, IDA PMID:34327319; ISM
- UBP4: is active in, IBA | located in, IDA PMID:9268021; IEA
- EDA35 (temperature sensing protein-like protein): colocalizes with, IDA PMID:30484867
- AT5G63080: is active in, IBA | located in, IDA PMID:22483719; IEA; ISM
- RHA2B: located in, IDA PMID:21478367; IEA; ISM
- FHY1: located in, IDA PMID:11711433; TAS PMID:11711433; IDA PMID:11726703; IDA PMID:16244150; 8 more
- NAC096: is active in, IBA | located in, IDA PMID:24285786; IEA; ISM
- MEKK1: located in, IDA PMID:17587183; ISM
- AT5G46070: located in, IDA PMID:34040255; ISM
- AT1G74510: is active in, IBA | located in, IDA PMID:21119043; IEA
- AT4G23910: located in, IDA PMID:30700540
- ERF8: is active in, IBA | located in, IC PMID:11487705; IEA; ISM
- SK5 (SKP1-like 5): is active in, IBA | located in, HDA PMID:14617066; IEA; ISM
- AT2G39020: located in, EXP PMID:32633465; IEA
- AT1G55930: located in, HDA PMID:28887381
- PHYD: located in, IDA PMID:15753105
- EML1: is active in, IBA | located in, IDA PMID:21830950; IEA
- AFO: is active in, IBA | located in, TAS PMID:10323860; IEA; ISM
- AT3G55580: located in, IDA PMID:26393916
- ALY4: is active in, IBA | located in, IDA PMID:39658301
- ATML1: is active in, IBA | located in, IDA PMID:24989044; IEA; ISM
- BIK1: located in, HDA PMID:15610358; IDA PMID:29649442; IEA
- MKS1: is active in, IBA | located in, IDA PMID:15990873; IEA; ISM
- AT5G17510: located in, IPI with BRM PMID:32747760; IPI PMID:36471048; IEA; ISM
- DET1: is active in, IBA | located in, IDA PMID:8033202; ISM
- AT4G20880: located in, TAS PMID:11094976
- TPS1: located in, IDA PMID:32276986
- LSM6B: located in, IDA PMID:23221597; IEA
- AT1G14330: is active in, IBA | located in, IDA PMID:21119043; IEA
- UCN (Protein kinase superfamily protein): is active in, IBA | located in, IDA PMID:22927420; IEA
- ATDAD1: located in, HDA PMID:28887381
- AT3G02840: located in, IDA PMID:21443605; ISM
- SPL8: is active in, IBA | located in, IEA; ISM; ISS PMID:12671094
- WOX8 (WUSCHEL related homeobox 8): is active in, IBA | located in, IDA PMID:21802295; IEA; ISM
- AT4G02720: located in, IDA PMID:26139346; ISM
- AT3G26020: located in, IDA PMID:19672620; ISM
- DSK2 (ubiquitin family protein): located in, IDA PMID:23336935; IEA
- MYB120: is active in, IBA | located in, IDA PMID:23791732; IDA PMID:24278028; IEA; ISM
- AT2G33620: is active in, IDA PMID:40074748; IBA | located in, ISS; IEA
- RAC3: located in, HDA PMID:15469496
- MYB88: is active in, IBA | located in, IDA PMID:20675570; IEA; ISM
- AT1G66100: located in, HDA PMID:28887381
- HAG1: located in, HDA PMID:14617066; IDA PMID:16763149; IDA PMID:17877703; IEA; 1 more
- MOB1-like: is active in, IDA PMID:33215783; IBA | located in, HDA PMID:15469496; IDA PMID:21641974; IDA PMID:26685188; IEA
- BPC3: is active in, IBA | located in, IDA PMID:14731261; IEA; ISM
- SGA2: is active in, IBA | located in, IDA PMID:21251110; IDA PMID:25086063; IEA; ISM
- RAD51: located in, IDA PMID:16442857; IEA; ISM
- FIP37: is active in, IBA | located in, IDA PMID:27396363; IEA; ISM
- AT5G10980: is active in, IBA | located in, IDA PMID:25086063; IEA; ISM
- CDC20.1: located in, IDA PMID:21687678; IEA; ISM
- TLP10: located in, IDA PMID:22751378; ISS; IEA
- DML3: is active in, IBA | located in, IDA; IEA; ISM
- AT1G70000: located in, IDA PMID:26576746; IEA; ISM
- AT4G37210: located in, IDA PMID:27402088; IEA; ISM
- AT4G28830: located in, IDA PMID:39188077
- AT1G09300: located in, EXP PMID:25732537; IEA
- AT1G56300: located in, IDA
- AT3G03140: located in, IDA PMID:29330200; IDA PMID:30914470; ISM
- AT2G16365: is active in, IBA | located in, IDA PMID:26839287; IDA PMID:29263319; IEA; ISM
- LHY: located in, EXP PMID:19218364; IEA; ISM
- CHR23: is active in, IBA | located in, EXP PMID:23062007; IPI PMID:36471048; IEA; ISM
- NF-YB3: located in, IDA PMID:25490919; IEA; ISM
- AT3G45180: is active in, IBA | located in, IDA PMID:31730612
- ATK5: located in, HDA PMID:14617066; ISM
- AT2G32200: located in, IDA PMID:29272523; IEA
- JMJ18: is active in, IBA | located in, EXP PMID:22536163; IEA; ISM
- EID1 (F-box family protein): is active in, IBA | located in, IDA PMID:16412087; IDA PMID:23166809; IEA; ISM
- HSFA1E: is active in, IBA | located in, IDA PMID:21931939; IEA; ISM
- AT1G18070: located in, HDA PMID:28887381
- AT1G07200: is active in, IBA | located in, EXP PMID:26546446; IEA
- AT2G40620: is active in, IBA | located in, IDA PMID:33430325; IEA; ISM
- SYN3: located in, IEA; ISM; ISS PMID:11410371
- AT2G26490 (Transducin/WD40 repeat-like superfamily protein): is active in, IBA | located in, IDA PMID:27468890; IEA; ISM
- AT5G08230: is active in, IBA | located in, IDA PMID:25070081; IEA; ISM
- AT1G27400 (Ribosomal protein L22p/L17e family protein): located in, HDA PMID:28887381
- RR3: is active in, IBA | located in, IDA PMID:18642946; IEA
- CAK1AT: is active in, IBA | located in, HDA PMID:15610358
- MSI1: is active in, IBA | located in, TAS PMID:12736201; IEA; ISM
- IQD23: located in, EXP PMID:28115582; IEA
- HDA08 (histone deacetylase 8): located in, IDA PMID:22363501; IEA; ISM
- D-CDES: located in, HDA PMID:28887381
- AT4G03830: located in, HDA PMID:14617066; ISM
- ACO2: located in, HDA PMID:28887381
- AT1G62290: located in, HDA PMID:28887381
- CRF2: is active in, IBA | located in, IDA PMID:20220754; IEA; ISM
- NAC101: is active in, IBA | located in, IDA PMID:16103214; IEA; ISM
- GBF2: is active in, IBA | located in, IDA PMID:9193069; IEA; ISM
- TCP14: is active in, IBA | located in, IDA PMID:22155632; EXP PMID:28132837; EXP PMID:29250092; IEA; 1 more
